Organism: Mus musculus
Source: Gene Ontology annotations
Aspect: cellular component
Evidence codes: ISO sequence orthology

Genes annotated directly (3):
- Akr1b1 (aldo-keto reductase family 1 member B): located in, ISO
- Ezr (ezrin): located in, ISO
- Nfasc (neurofascin): located in, ISO

GO term: Schwann cell microvillus
Small finger-like extension of a Schwann cell that contacts the nodal membrane.
Identifier: GO:0097454
Parent terms: is a microvillus; is a glial cell projection
